# positive regulation of prostaglandin biosynthetic process

Organism: Macaca mulatta
Source: Gene Ontology annotations
Aspect: biological process
Evidence codes: IEA electronic annotation

Any process that activates or increases the frequency, rate or extent of the chemical reactions and pathways resulting in the formation of prostaglandin.

Genes annotated directly: involved in, IEA (5):
CD74 IL1B PLA2G3 PLAA PTGS2

Identifier: GO:0031394
Synonyms: positive regulation of prostaglandin anabolism; positive regulation of prostaglandin biosynthesis; positive regulation of prostaglandin formation; positive regulation of prostaglandin synthesis; up regulation of prostaglandin biosynthetic process; up-regulation of prostaglandin biosynthetic process
Parent terms: is a regulation of prostaglandin biosynthetic process; is a positive regulation of unsaturated fatty acid biosynthetic process
Regulates: positively regulates prostaglandin biosynthetic process
